# acute inflammatory response to antigenic stimulus

Organism: Bos taurus
Source: Gene Ontology annotations
Aspect: biological process
Evidence codes: IBA biological aspect of ancestor; IEA electronic annotation

An acute inflammatory response to an antigenic stimulus. An acute inflammatory response occurs within a matter of minutes or hours, and either resolves within a few days or becomes a chronic inflammatory response.

Genes annotated directly (3):
- NPFF (neuropeptide FF-amide peptide precursor): involved in, IBA
- CD6 (CD6 molecule): involved in, IEA
- ORM1 (orosomucoid 1): involved in, IBA

Further genes annotated to more specific terms (4):
- FCGR1A (Fc gamma receptor Ia)
- FCGR2A (Fc fragment of IgG receptor IIa)
- FCGR2B (Fc gamma receptor IIb)
- FCGR3A (Fc fragment of IgG, low affinity IIIa, receptor (CD16a))

Identifier: GO:0002438
Parent terms: is a inflammatory response to antigenic stimulus; is a acute inflammatory response
Child terms with annotated genes: hypersensitivity (4)
